Organism: Rattus norvegicus
Source: Rat Genome Database Pathway Ontology annotations
Evidence codes: IMP mutant phenotype

Genes annotated directly (1):
- Gper1 (G protein-coupled estrogen receptor 1): IMP PMID:19095043

Further genes annotated to more specific terms (11):
- Prkacb (protein kinase cAMP-activated catalytic subunit beta)
- Htr6 (5-hydroxytryptamine receptor 6)
- Htr4 (5-hydroxytryptamine receptor 4)
- Ppp1ca (protein phosphatase 1 catalytic subunit alpha)
- Creb1 (cAMP responsive element binding protein 1)
- Adcy2 (adenylate cyclase 2)
- Gng12 (G protein subunit gamma 12)
- Htr7 (5-hydroxytryptamine receptor 7)
- Gnb1 (G protein subunit beta 1)
- Esr1 (estrogen receptor 1)
- Gnas (GNAS complex locus)

Pathway: serotonin signaling pathway
Serotonin signaling exerts many roles, from regulation of appetite, mood and sleep to involvement in learning and memory and in muscle contraction. Serotonin signals via several receptors known as 5-hydroxytryptamine or 5-HT receptors. With one exception, 5-HT receptors are G protein-coupled receptors engaging distinct G protein signaling to elicit distinct, both inhibitory and excitatory responses.
Identifier: PW:0000854
Parent terms: is a neuron-to-neuron signaling pathway via the chemical synapse; is a amine and amino acid-derived hormone signaling pathway; is a chemical compound signaling pathway
Child terms with annotated genes: serotonin signaling pathway via receptors engaging G alphas protein family (11)
